PMC6856869 F4
Homo sapiens, Enrichr library PFOCR Pathways 2023

Study: PMC6856869
Set type: genes read from a pathway figure of a published paper
Resource: https://pfocr.wikipathways.org/

Genes (19):
IFI203-PS, IFI205, TLR9, IFI204, IFI214, IFI213, MNDAL, IFI206, CGAS, IFI207, IFI211, IFI16, TLR2, IRF3, TLR3, IFI203, IFI208, IFI209, IRF7
